Organism: Rattus norvegicus
Source: Alliance of Genome Resources disease annotations
Evidence codes: IEA electronic annotation

Associated genes (1):
- Wrap53 (WD repeat containing, antisense to TP53): marker via orthology, IEA based on WRAP53 (Hsa)

Disease: glottis squamous cell carcinoma
A squamous cell carcinoma that is located in the glottis.
Identifier: DOID:7031
Synonyms: epidermoid carcinoma of the glottis; squamous cell carcinoma of glottis
Parent terms: is a glottis carcinoma; is a Aerodigestive Tract Squamous Cell Carcinoma
